# cellular response to ether

Organism: Homo sapiens
Source: Gene Ontology annotations
Aspect: biological process
Evidence codes: IEA electronic annotation

Any process that results in a change in state or activity of a cell (in terms of movement, secretion, enzyme production, gene expression, etc.) as a result of a ether stimulus.

Genes annotated directly (1):
- CFL1 (cofilin 1): involved in, IEA

Further genes annotated to more specific terms (10):
- GOLPH3 (golgi phosphoprotein 3)
- LARP1 (La ribonucleoprotein 1, translational regulator)
- CD4 (CD4 molecule)
- ZC3H12A (zinc finger CCCH-type containing 12A)
- PLCB1 (phospholipase C beta 1)
- CAV3 (caveolin 3)
- ZNF683 (zinc finger protein 683)
- HNF1A (HNF1 homeobox A)
- LRRK2 (leucine rich repeat kinase 2)
- AKT1 (AKT serine/threonine kinase 1)

Identifier: GO:0071362
Parent terms: is a response to ether; is a cellular response to oxygen-containing compound
Child terms with annotated genes: cellular response to rapamycin (4); cellular response to ionomycin (5); cellular response to curcumin (1)
